Organism: Homo sapiens
Source: Harmonizome dataset GeneRIF Biological Term Annotations
Set type: biological term
Association: gene-biological term associations from literature-supported statements describing functions of genes
Measurement: association by literature curation

Genes (10):
C19orf33, EGFR, HGF, HPN, MST1, MST1R, PLAU, PRSS8, SERPINB5, ST14

Set: hepsin
